# congenital myasthenic syndrome 10

Organism: Rattus norvegicus
Source: Alliance of Genome Resources disease annotations
Evidence codes: IEA electronic annotation

A congenital myasthenic syndrome characterized by autosomal recessive inheritance of a postsynaptic defect affecting endplate maintenance of the NMJ and development of limb-girdle weakness in the first decade of life that has material basis in homozygous or compound heterozygous mutation in the DOK7 gene on chromosome 4p16.

Associated genes (1):
- Dok7 (docking protein 7): implicated via orthology, IEA based on DOK7 (Hsa), Dok7 (Mmu)

Identifier: DOID:0110668
Synonyms: CMS10; CMS Ib; congenital muscular dystrophy merosin-positive; congenital myasthenic syndrome type Ib; LGM
Parent terms: is a congenital muscular dystrophy; is a autosomal recessive disease; is a congenital myasthenic syndrome
